Relations of Saccharomyces cerevisiae MLH1 in curated interaction databases, through Pathway Commons

MLH1 interacts with CCR4 (BioGRID) [PMID 29158339]; EXO1 (IntAct/BioGRID) [PMID 11481425, 11901110, 12042306, 12529393, 17602897, 19015241 and 1 more]; HFM1 (BioGRID) [PMID 28051769]; MLH3 (IntAct/BioGRID) [PMID 9770499, 10570173, 12529393, 18505871, 23435383, 24403070 and 3 more]; MSH2 (BioGRID) [PMID 8066446, 9545323, 12529393, 15811858, 24550389, 24811092]; MSH3 (BioGRID) [PMID 24550389, 24811092]; MSH6 (BioGRID) [PMID 12529393, 15811858, 24550389, 24811092]; PMS1 (IntAct/BioGRID) [PMID 8066446, 8858149, 9234704, 9368761, 9545323, 10570173 and 20 more]; RAD51 (IntAct/BioGRID) [PMID 11805837]; SSA1 (IntAct/BioGRID) [PMID 11237696, 19536198]; SSA2 (IntAct/BioGRID) [PMID 16429126, 19536198].
MLH1 is in a complex with MLH3 (IntAct) [PMID 14681455]; PMS1 (IntAct) [PMID 14681455].